larval serum protein complex
Homo sapiens, Harmonizome dataset COMPARTMENTS Text-mining Protein Localization Evidence Scores

A multisubunit protein complex which, in Drosophila, is a heterohexamer of three subunits, alpha, beta and gamma. The complex is thought to store amino acids for synthesis of adult proteins. (Gene Ontology, GO_0005616)

Set type: cellular component
Association: protein-cellular component associations from automated text-mining of biomedical literature
Measurement: association by text-mining

Genes (18):
- LSP1 (lymphocyte specific protein 1)
- UBE2K (ubiquitin conjugating enzyme E2 K)
- UBE2S (ubiquitin conjugating enzyme E2 S)
- GABARAP (GABA type A receptor-associated protein)
- H4C15 (H4 clustered histone 15)
- H4C8 (H4 clustered histone 8)
- H4C9 (H4 clustered histone 9)
- H4C11 (H4 clustered histone 11)
- H4C12 (H4 clustered histone 12)
- H4C2 (H4 clustered histone 2)
- H4C1 (H4 clustered histone 1)
- H4C3 (H4 clustered histone 3)
- H4C5 (H4 clustered histone 5)
- H4C4 (H4 clustered histone 4)
- H4C14 (H4 clustered histone 14)
- H4C6 (H4 clustered histone 6)
- H4C16 (H4 histone 16)
- H4C13 (H4 clustered histone 13)
